thymic capsular fibroblast, thymus
Homo sapiens, Human Reference Atlas ASCT+B tables

Located in: connective tissue
Organ: thymus
References: https://doi.org/10.1126/science.aay3224

Gene markers (10):
C7, DPT, HSPB6, MFAP4, PTGDS, PTN, RBP5, RSPO3, SPARCL1, SRPX
